GO term: menaquinone catabolic process
Species: Macaca mulatta
Database: Gene Ontology annotations
Description: The chemical reactions and pathways resulting in the breakdown of menaquinones, any of the quinone-derived compounds synthesized by intestinal bacteria. Structurally, menaquinones consist of a methylated naphthoquinone ring structure and side chains composed of a variable number of unsaturated isoprenoid residues. Menaquinones have vitamin K activity and are known as vitamin K2.
Identifier: GO:0042361
Synonyms: menaquinone breakdown; menaquinone catabolism; menaquinone degradation; menatetrenone catabolic process; menatetrenone catabolism; multiprenylmenaquinone catabolic process
Parent terms: is a menaquinone metabolic process; is a ketone catabolic process
Aspect: biological process
Evidence codes: IBA biological aspect of ancestor

Genes annotated directly (2):
- CYP4F8 (cytochrome P450 family 4 subfamily F member 8): involved in, IBA
- LOC719317 (cytochrome P450 4F2): involved in, IBA
